Benign Mastocytoma
Homo sapiens, DisGeNET, all sources

UMLS: C2242987
Class: Neoplastic Process

Score below 0.1, mostly text-mined (26):
- IL2 (interleukin 2)
- KIT (KIT proto-oncogene, receptor tyrosine kinase)
- IL4 (interleukin 4)
- DBA2 (Diamond-Blackfan anemia 2)
- CASP9 (caspase 9)
- CSF2 (colony stimulating factor 2)
- CTLA4 (cytotoxic T-lymphocyte associated protein 4)
- HDC (histidine decarboxylase)
- ICAM1 (intercellular adhesion molecule 1)
- IL6ST (interleukin 6 cytokine family signal transducer)
- IL13 (interleukin 13)
- KITLG (KIT ligand)
- MMP9 (matrix metallopeptidase 9)
- NGF (nerve growth factor)
- NGFR (nerve growth factor receptor)
- GNE (glucosamine (UDP-N-acetyl)-2-epimerase/N-acetylmannosamine kinase)
- SERPINB6 (serpin family B member 6)
- TLR3 (toll like receptor 3)
- TP53 (tumor protein p53)
- SLC5A6 (solute carrier family 5 member 6)
- IL27RA (interleukin 27 receptor subunit alpha)
- HS2ST1 (heparan sulfate 2-O-sulfotransferase 1)
- LRPPRC (leucine rich pentatricopeptide repeat containing)
- PLA2G2E (phospholipase A2 group IIE)
- LMLN (leishmanolysin like peptidase)
- LINC01194 (long independently transcribed non-coding RNA 1194)
